Organism: Rattus norvegicus
Source: miEAA, miRWalk GO mature

microRNAs (2):
- rno-miR-133a-3p
- rno-miR-1-3p

microRNA set: GO0030552 camp binding
